Organism: Homo sapiens
Source: miEAA, GO Annotations indirect mature

microRNAs (576):
hsa-miR-6809-5p, hsa-miR-92a-1-5p, hsa-miR-6130, hsa-miR-3919, hsa-miR-199b-5p, hsa-miR-3148, hsa-miR-155-5p, hsa-miR-558, hsa-miR-100-5p, hsa-miR-208b-3p, hsa-miR-5681a, hsa-miR-6779-5p, hsa-miR-25-3p, hsa-miR-133b, hsa-miR-4284, hsa-miR-4507, hsa-miR-6828-5p, hsa-miR-3183, hsa-miR-4458, hsa-miR-539-5p, hsa-miR-8057, hsa-miR-5581-5p, hsa-miR-19b-2-5p, hsa-miR-6134, hsa-miR-3672,
hsa-miR-4695-5p, hsa-miR-8066, hsa-miR-1266-5p, hsa-miR-6728-3p, hsa-miR-548ac, hsa-miR-6165, hsa-miR-7114-3p, hsa-miR-6789-5p, hsa-miR-3936, hsa-miR-4474-3p, hsa-miR-485-5p, hsa-miR-3179, hsa-miR-296-3p, hsa-miR-20a-5p, hsa-miR-1827, hsa-miR-3650, hsa-miR-6891-5p, hsa-miR-502-3p, hsa-miR-93-3p, hsa-miR-338-5p, hsa-miR-6876-5p, hsa-miR-548u, hsa-miR-320c, hsa-miR-7111-5p, hsa-miR-4499,
hsa-miR-877-3p, hsa-miR-5591-5p, hsa-miR-4797-5p, hsa-miR-3158-5p, hsa-miR-4434, hsa-miR-6081, hsa-miR-3140-5p, hsa-miR-3160-3p, hsa-miR-7974, hsa-miR-26a-5p, hsa-miR-4691-5p, hsa-miR-5698, hsa-miR-4329, hsa-miR-6771-3p, hsa-miR-6805-5p, hsa-miR-4300, hsa-miR-2392, hsa-miR-17-3p, hsa-miR-4430, hsa-miR-6846-5p, hsa-miR-3670, hsa-miR-6071, hsa-miR-376a-2-5p, hsa-miR-221-3p, hsa-miR-6511a-5p,
hsa-miR-423-3p, hsa-miR-802, hsa-miR-145-5p, hsa-miR-3689a-3p, hsa-miR-5584-3p, hsa-miR-6726-5p, hsa-miR-583, hsa-miR-6878-5p, hsa-miR-507, hsa-miR-6739-3p, hsa-miR-647, hsa-miR-1236-3p, hsa-miR-132-3p, hsa-miR-6772-3p, hsa-miR-6870-3p, hsa-miR-4534, hsa-let-7c-5p, hsa-miR-30a-3p, hsa-miR-6784-3p, hsa-miR-1185-2-3p, hsa-miR-8065, hsa-miR-149-3p, hsa-miR-324-3p, hsa-miR-21-5p, hsa-miR-4758-3p,
hsa-miR-4741, hsa-miR-873-5p, hsa-miR-1205, hsa-miR-320a-3p, hsa-miR-138-5p, hsa-miR-561-5p, hsa-miR-490-3p, hsa-miR-204-3p, hsa-miR-4749-3p, hsa-miR-6822-3p, hsa-miR-29b-3p, hsa-miR-544b, hsa-miR-3664-3p, hsa-miR-6847-5p, hsa-miR-4490, hsa-miR-5699-5p, hsa-miR-5680, hsa-miR-9500, hsa-miR-4695-3p, hsa-miR-4779, hsa-miR-30c-2-3p, hsa-miR-1182, hsa-miR-1180-5p, hsa-miR-4277, hsa-miR-6127,
hsa-miR-548am-3p, hsa-miR-663b, hsa-miR-4756-3p, hsa-miR-381-3p, hsa-miR-6854-5p, hsa-miR-1324, hsa-let-7e-5p, hsa-miR-760, hsa-miR-1185-1-3p, hsa-miR-4708-3p, hsa-miR-5193, hsa-miR-196a-5p, hsa-miR-4323, hsa-miR-4316, hsa-miR-2467-5p, hsa-miR-4659a-3p, hsa-miR-3129-3p, hsa-miR-92a-3p, hsa-miR-331-3p, hsa-miR-1184, hsa-miR-4282, hsa-miR-3175, hsa-miR-3688-5p, hsa-miR-665, hsa-miR-128-3p,
hsa-let-7f-5p, hsa-miR-4441, hsa-miR-3202, hsa-miR-505-5p, hsa-miR-186-5p, hsa-miR-6769a-3p, hsa-miR-4505, hsa-miR-1301-3p, hsa-miR-3652, hsa-miR-4675, hsa-miR-1276, hsa-miR-4766-5p, hsa-miR-450a-1-3p, hsa-miR-5685, hsa-miR-375-3p, hsa-miR-619-5p, hsa-miR-3134, hsa-miR-6840-3p, hsa-miR-3185, hsa-miR-4772-3p, hsa-miR-6838-5p, hsa-miR-181a-2-3p, hsa-miR-6894-5p, hsa-miR-30e-3p, hsa-miR-4652-3p,
hsa-miR-18a-3p, hsa-miR-4709-3p, hsa-miR-548c-3p, hsa-miR-335-5p, hsa-miR-122-5p, hsa-miR-6842-3p, hsa-miR-4728-5p, hsa-miR-3192-5p, hsa-miR-3127-5p, hsa-miR-211-3p, hsa-miR-144-3p, hsa-miR-4501, hsa-miR-5703, hsa-miR-5682, hsa-miR-6823-5p, hsa-miR-448, hsa-miR-3916, hsa-miR-4659a-5p, hsa-miR-6848-5p, hsa-miR-764, hsa-miR-455-3p, hsa-miR-31-5p, hsa-miR-4641, hsa-miR-1207-5p, hsa-miR-4659b-5p,
hsa-miR-125b-5p, hsa-miR-6859-5p, hsa-miR-7111-3p, hsa-miR-377-3p, hsa-miR-6747-3p, hsa-miR-7109-3p, hsa-miR-2355-5p, hsa-miR-6751-3p, hsa-miR-450b-5p, hsa-miR-195-5p, hsa-miR-6727-3p, hsa-miR-4729, hsa-miR-6505-5p, hsa-miR-3618, hsa-miR-5571-5p, hsa-miR-6815-5p, hsa-miR-6870-5p, hsa-miR-548bb-3p, hsa-miR-27a-3p, hsa-miR-6128, hsa-miR-6830-5p, hsa-miR-3190-3p, hsa-miR-3680-3p, hsa-miR-6783-5p, hsa-miR-1976,
hsa-miR-3152-5p, hsa-miR-3177-5p, hsa-miR-758-3p, hsa-miR-1-3p, hsa-miR-376a-5p, hsa-miR-4659b-3p, hsa-miR-4668-5p, hsa-miR-4327, hsa-miR-6799-5p, hsa-miR-212-3p, hsa-miR-2861, hsa-miR-520a-5p, hsa-miR-488-3p, hsa-miR-664a-3p, hsa-miR-6133, hsa-miR-3928-3p, hsa-miR-328-3p, hsa-miR-1275, hsa-miR-940, hsa-miR-4690-3p, hsa-miR-4784, hsa-miR-548ah-3p, hsa-miR-4667-3p, hsa-miR-6763-3p, hsa-miR-4518,
hsa-miR-575, hsa-miR-609, hsa-miR-5583-5p, hsa-miR-1256, hsa-miR-765, hsa-miR-4487, hsa-miR-3940-5p, hsa-miR-1178-5p, hsa-miR-4763-3p, hsa-miR-3910, hsa-miR-6077, hsa-miR-3612, hsa-miR-3125, hsa-miR-548d-3p, hsa-miR-4451, hsa-miR-6792-3p, hsa-miR-625-5p, hsa-miR-4278, hsa-miR-3934-3p, hsa-miR-486-5p, hsa-miR-744-5p, hsa-miR-6872-3p, hsa-miR-4303, hsa-miR-5196-5p, hsa-miR-6780b-5p,
hsa-miR-4476, hsa-miR-296-5p, hsa-miR-4271, hsa-miR-4270, hsa-miR-1228-3p, hsa-miR-7108-5p, hsa-miR-570-3p, hsa-miR-4665-5p, hsa-miR-548aq-3p, hsa-miR-342-5p, hsa-miR-92b-3p, hsa-miR-939-5p, hsa-miR-539-3p, hsa-miR-197-5p, hsa-miR-196a-3p, hsa-miR-214-5p, hsa-miR-6875-3p, hsa-miR-5693, hsa-miR-34a-5p, hsa-miR-127-5p, hsa-let-7f-2-3p, hsa-miR-3150b-3p, hsa-miR-424-5p, hsa-miR-218-5p, hsa-miR-17-5p,
hsa-miR-222-5p, hsa-miR-4257, hsa-miR-6731-5p, hsa-miR-7152-5p, hsa-miR-4306, hsa-miR-1208, hsa-miR-3130-3p, hsa-miR-326, hsa-miR-4328, hsa-miR-6798-5p, hsa-miR-4314, hsa-miR-3149, hsa-miR-185-3p, hsa-miR-6806-3p, hsa-miR-3188, hsa-miR-339-5p, hsa-miR-8082, hsa-miR-6888-5p, hsa-miR-4297, hsa-miR-588, hsa-miR-585-5p, hsa-miR-4510, hsa-miR-605-3p, hsa-miR-15b-5p, hsa-miR-6738-3p,
hsa-miR-3928-5p, hsa-miR-4425, hsa-miR-3171, hsa-miR-4725-3p, hsa-miR-19b-1-5p, hsa-let-7g-5p, hsa-miR-374a-5p, hsa-miR-4699-3p, hsa-miR-215-5p, hsa-miR-4733-5p, hsa-miR-4644, hsa-miR-500b-5p, hsa-let-7a-2-3p, hsa-miR-3662, hsa-miR-4774-5p, hsa-miR-6770-3p, hsa-miR-548ae-3p, hsa-miR-6088, hsa-miR-23a-3p, hsa-miR-1273h-5p, hsa-miR-542-3p, hsa-miR-7159-3p, hsa-miR-4467, hsa-miR-4531, hsa-miR-139-5p,
hsa-miR-4533, hsa-miR-206, hsa-miR-1306-5p, hsa-miR-7112-5p, hsa-miR-142-3p, hsa-miR-876-3p, hsa-miR-3173-5p, hsa-miR-6890-3p, hsa-miR-185-5p, hsa-miR-1233-3p, hsa-miR-4719, hsa-miR-7106-5p, hsa-miR-6516-5p, hsa-miR-544a, hsa-miR-485-3p, hsa-miR-425-5p, hsa-miR-1224-3p, hsa-miR-2681-5p, hsa-miR-3692-5p, hsa-miR-4516, hsa-miR-3116, hsa-miR-548x-3p, hsa-miR-361-5p, hsa-miR-30b-3p, hsa-miR-486-3p,
hsa-miR-3934-5p, hsa-miR-7154-3p, hsa-miR-6827-5p, hsa-miR-5692a, hsa-miR-3689b-3p, hsa-miR-101-3p, hsa-miR-383-3p, hsa-miR-6874-5p, hsa-miR-6808-5p, hsa-miR-3189-3p, hsa-miR-7854-3p, hsa-miR-7162-3p, hsa-miR-194-5p, hsa-miR-6824-5p, hsa-miR-4798-5p, hsa-miR-650, hsa-miR-4768-3p, hsa-miR-4722-3p, hsa-miR-6887-3p, hsa-miR-30c-5p, hsa-miR-6777-5p, hsa-miR-615-3p, hsa-let-7a-5p, hsa-miR-525-5p, hsa-miR-6802-3p,
hsa-miR-7515, hsa-miR-3173-3p, hsa-miR-6832-5p, hsa-miR-153-3p, hsa-miR-1910-3p, hsa-miR-619-3p, hsa-miR-6862-3p, hsa-miR-891a-3p, hsa-miR-4525, hsa-miR-4739, hsa-miR-1199-5p, hsa-miR-3613-5p, hsa-miR-203a-3p, hsa-miR-4723-3p, hsa-miR-6748-3p, hsa-miR-182-5p, hsa-miR-125a-3p, hsa-miR-6893-5p, hsa-miR-4750-3p, hsa-miR-1321, hsa-miR-4500, hsa-miR-922, hsa-miR-6884-5p, hsa-miR-7-5p, hsa-miR-216a-3p,
hsa-miR-4701-5p, hsa-miR-30c-1-3p, hsa-miR-3689c, hsa-miR-484, hsa-miR-4705, hsa-miR-4747-5p, hsa-miR-6512-5p, hsa-miR-6807-5p, hsa-miR-514a-5p, hsa-miR-8052, hsa-miR-1297, hsa-miR-4786-3p, hsa-miR-4537, hsa-miR-557, hsa-miR-6785-5p, hsa-miR-4666a-3p, hsa-miR-4646-5p, hsa-miR-6827-3p, hsa-miR-5700, hsa-miR-4633-3p, hsa-miR-212-5p, hsa-miR-4286, hsa-miR-6749-3p, hsa-miR-3199, hsa-miR-7110-3p,
hsa-miR-548h-3p, hsa-miR-208a-3p, hsa-miR-520f-5p, hsa-miR-374a-3p, hsa-miR-3189-5p, hsa-miR-6089, hsa-miR-4642, hsa-miR-873-3p, hsa-let-7i-5p, hsa-miR-8077, hsa-miR-6795-3p, hsa-miR-887-5p, hsa-miR-483-5p, hsa-miR-6500-5p, hsa-miR-98-5p, hsa-miR-6780a-5p, hsa-miR-3135b, hsa-miR-6079, hsa-miR-6090, hsa-miR-222-3p, hsa-miR-8085, hsa-miR-15a-5p, hsa-miR-6779-3p, hsa-miR-30d-3p, hsa-miR-3132,
hsa-miR-545-5p, hsa-miR-6871-5p, hsa-miR-4774-3p, hsa-miR-26b-5p, hsa-miR-5010-5p, hsa-miR-330-5p, hsa-miR-3914, hsa-miR-107, hsa-miR-143-3p, hsa-miR-103a-3p, hsa-miR-362-5p, hsa-miR-192-5p, hsa-miR-6889-5p, hsa-miR-4663, hsa-miR-19a-5p, hsa-miR-6865-5p, hsa-miR-6499-3p, hsa-miR-3681-3p, hsa-miR-324-5p, hsa-miR-4524a-3p, hsa-miR-93-5p, hsa-miR-126-5p, hsa-miR-196b-5p, hsa-miR-24-3p, hsa-miR-499a-5p,
hsa-miR-494-3p, hsa-miR-548z, hsa-miR-1253, hsa-miR-7161-5p, hsa-let-7d-5p, hsa-miR-4649-3p, hsa-miR-6129, hsa-miR-6730-5p, hsa-miR-509-3p, hsa-miR-920, hsa-miR-3200-3p, hsa-miR-135b-3p, hsa-miR-6788-5p, hsa-miR-6506-5p, hsa-miR-4424, hsa-miR-6515-5p, hsa-miR-4743-3p, hsa-miR-6864-3p, hsa-miR-1260b, hsa-miR-3611, hsa-miR-23b-3p, hsa-miR-4723-5p, hsa-miR-4324, hsa-miR-340-3p, hsa-miR-4684-5p,
hsa-miR-4793-3p, hsa-miR-3182, hsa-miR-34b-3p, hsa-miR-671-5p, hsa-miR-516b-3p, hsa-miR-1294, hsa-miR-378a-5p, hsa-miR-6839-3p, hsa-miR-582-5p, hsa-miR-133a-3p, hsa-miR-1343-5p, hsa-miR-4722-5p, hsa-miR-4443, hsa-miR-211-5p, hsa-miR-4756-5p, hsa-miR-628-5p, hsa-miR-146a-3p, hsa-miR-6754-5p, hsa-miR-193b-3p, hsa-miR-497-5p, hsa-let-7b-5p, hsa-miR-6873-5p, hsa-miR-7160-5p, hsa-miR-7162-5p, hsa-miR-3667-3p,
hsa-miR-6883-5p, hsa-miR-223-3p, hsa-miR-4770, hsa-miR-516a-3p, hsa-miR-6799-3p, hsa-miR-6721-5p, hsa-let-7g-3p, hsa-miR-124-3p, hsa-miR-7978, hsa-miR-6769b-3p, hsa-miR-424-3p, hsa-miR-877-5p, hsa-miR-548aj-3p, hsa-miR-4694-3p, hsa-miR-6892-5p, hsa-miR-16-5p, hsa-miR-548j-3p, hsa-miR-4676-5p, hsa-miR-5008-3p, hsa-miR-3646, hsa-miR-4515, hsa-miR-766-5p, hsa-miR-660-3p, hsa-miR-5787, hsa-miR-1200,
hsa-miR-3975

microRNA set: nucleosome disassembly (GO:0006337)
